Gene list: crohn's disease
Species: Homo sapiens
Database: Harmonizome dataset GWASdb SNP-Phenotype Associations
Description: An intestinal disease that involves inflammation located_in intestine. (Human Disease Ontology, DOID_8778)
Link: http://jjwanglab.org/gwasdb/gwasdb2/gwasdb2/go_trait/HP:0100280
Set type: phenotype
Association: gene-phenotype associations by manual GWAS curation
Measurement: genetic association by data aggregation from genome-wide association and other genetic association studies

Genes (252):
NOD2, ATG16L1, IL23R, CARD9, ZMIZ1, SNX20, SBNO2, LACC1, CARINH, SMAD3, GPR65, SEMA6A, MST1, KSR1, SP140, IFNGR2, NKX2-3, UBE2L3, PTPN2, TNFSF15, FUT2, STAT3, ZGPAT, AMT, THADA,
LOC285626, SCAMP3, CEP43, TYK2, BANK1, IL18RAP, ATG16L2, BTNL2, BSN, ANKRD55, RNASET2, PUS10, TMEM258, CLN3, GCKR, ERAP2, PPP5C, RSPO3, TNFSF8, KIF21B, DNMT3A, CDKAL1, ITLN1, RTEL1, IL2RA,
TAP1, PLCL1, JAZF1, BACH2, CPEB4, PER3, ZNF365, SLC22A23, ELF1, CCNY, TEX9, DENND1B, MLN, APEH, NKD1, SLAIN2, CAVIN1, SKAP2, CYLD, DAG1, JAK2, TCTA, NRAD1, C1orf141, INAVA,
OSBPL3, SLC22A4, HLA-DQB1, NOTCH1, LYRM4, RHOA, FCHSD2, NICN1, BCAS3, CD244, PSORS1C3, GRK5, TSBP1, USP4, PAK6, SLC35D1, LOC285484, NELL1, ITGA9, BSN-DT, HLA-DOB, DNAI4, CDC42SE2, WDR27, CAMK2G,
LDLRAD3, IL3, MYH16, CARD8, RAPGEF5, CACNA2D1, TAB1, TMEM47, MIER1, RAPGEF6, IQCB1, ACSL6, ZDHHC23, ZBTB16, F11, CAPZB, CCDC169, GPSM3, LOC728637, RUNX3, HCN1, CIBAR2, ANKRD44, ZNF664-FAM101A, TRAIP,
CCDC38, CAMKV, RALGDS, IP6K1, AKAP13, NCF4, SUGT1P3, PRIM2, FNIP1, ZFPM2, TTC6, CACNA1C, NEDD4L, BATF, IL1R2, BRD2, MUC21, MST1R, PRPF18, RADIL, FREM2, MON1A, ZNF532, COL11A2, FDPS,
ROR1, RHOU, NOTCH4, ASH1L, DZIP1, EPHB2, COL23A1, TET2, CHSY3, KAZN, SPON1, SORCS2, TNXB, SEMA3F, GSDMB, ATRNL1, CCDC91, SCN3A, HLA-DPB2, CLSTN2, DNAJC13, VAMP3, MACROD2, RNF5, FBXL13,
AGPAT1, HPSE2, MPP2, SORCS1, BCL9, POU5F1, LDLRAD4, MAML2, TBC1D1, TCF19, AGER, TAGAP, ANKS1A, GPC6, KAT6B, MB21D2, SLC9A4, CCHCR1, TAP2, ARHGAP19, GNG2, CLUL1, VSTM4, CHD9, RAB6B,
SLCO1B3, NAALADL2, TEX41, CSMD1, ZNF311, CD36, BRINP3, SULF2, MTMR3, QPCT, CFB, NPAS3, GDPD4, CCDC85A, HLA-DRA, CSF2RB, FHIT, MARCHF11, SRPK1, COL19A1, SLC14A2, TUBD1, HLA-DQA2, MIPEP, FERMT1,
PDE8A, TEK, HLA-C, PLPPR5, SPOCK1, NOS2, DNAH11, NPSR1, COL25A1, CNTNAP5, GRM5, SCUBE3, ITGB6, AGBL4, MINDY3, GRIN3A, RAB12, PPP2R2B, HLA-DQB2, MYO5B, WDR46, IMMP2L, SLC1A2, SIDT1, DSCAM,
DIP2B, SGCZ
